REACTOME_INNATE_IMMUNE_SYSTEM
Mus musculus, MSigDB 2026.2.Mm, Reactome pathways

Innate Immune System

Exact source: R-MMU-168249

Members (1047):
1600012H06Rik, 2310033P09Rik, A1bg, A2m, Aamp, Abca13, Abi1, Abi2, Abl1, Acaa1b, Acly, Acp3, Actb, Actg1, Actr10, Actr1b, Actr2, Actr3, Adam10, Adam8, Adgre5, Adgrg3, Adrm1, Aga, Ager,
Agl, Agpat2, Ahsg, Aim2, Alad, Aldh3b1, Aldoa, Aldoc, Alox5, Alpk1, Ampd3, Ano6, Anpep, Anxa2, Aoc1, Ap1m1, Ap2a2, Apaf1, Apeh, Apob, App, Aprt, Arg1, Arhgap45, Arhgap9,
Arl8a, Armc8, Arpc1a, Arpc1b, Arpc2, Arpc3, Arpc4, Arpc5, Arsa, Arsb, Art1, Asah1, Atad3a, Atf1, Atf2, Atg7, Atox1, Atp11a, Atp11b, Atp6ap2, Atp6v0a1, Atp6v0a2, Atp6v0a4, Atp6v0b, Atp6v0c,
Atp6v0d1, Atp6v0d2, Atp6v0e, Atp6v0e2, Atp6v1a, Atp6v1b1, Atp6v1b2, Atp6v1c1, Atp6v1c2, Atp6v1d, Atp6v1e1, Atp6v1e2, Atp6v1f, Atp6v1g1, Atp6v1g2, Atp6v1g3, Atp6v1h, Atp7a, Atp8a1, Atp8b4, AY761185, B2m, B4galt1, Baiap2, Bcl10,
Bcl2, Bcl2l1, Bin2, Birc2, Birc3, Bpi, Bpifa1, Bpifa2, Bpifb1, Bpifb2, Bpifb4, Bpifb6, Bri3, Brk1, Bst1, Bst2, Btk, C1qa, C1qb, C1qbp, C1qc, C1ra, C1s2, C2, C3,
C3ar1, C4b, C5ar1, C5ar2, C6, C7, C8a, C8b, C8g, C9, Cab39, Calm1, Calm2, Calm3, Calm4, Camp, Cand1, Cant1, Cap1, Capn1, Capza2, Card11, Card9, Casp1, Casp2,
Casp3, Casp4, Casp8, Casp9, Cat, Ccr6, Cct2, Cct8, Cd14, Cd177, Cd180, Cd19, Cd209a, Cd300e, Cd300lb, Cd36, Cd3g, Cd4, Cd44, Cd46, Cd47, Cd53, Cd55, Cd59b, Cd63,
Cd68, Cd81, Cd93, Cda, Cdc34, Cdc42, Cdk13, Ceacam1, Ceacam2, Cep290, Cfb, Cfd, Cfh, Cfhr1, Cfi, Cfp, Chga, Chi3l1, Chit1, Chrnb4, Chuk, Ckap4, Clec12a, Clec4a2, Clec4a3,
Clec4a4, Clec4b1, Clec4b2, Clec4d, Clec4e, Clec4n, Clec5a, Clu, Cmtm6, Cnn2, Cnpy3, Colec10, Colec11, Commd3, Commd9, Copb1, Cotl1, Cpb2, Cpn1, Cpn2, Cpne1, Cpne3, Cpped1, Cr1l, Cracr2a,
Creb1, Creg1, Crisp2, Crispld2, Crk, Crp, Csnk2b, Cst3, Cstb, Ctnnb1, Ctsa, Ctsb, Ctsc, Ctsd, Ctsg, Ctsh, Ctsk, Ctsl, Ctss, Ctsz, Cul1, Cxcl1, Cxcr1, Cxcr2, Cyb5r3,
Cyba, Cybb, Cyfip1, Cyfip2, Cyld, Cystm1, Ddost, Ddx3x, Ddx41, Defa17, Defa2, Defa20, Defa21, Defa22, Defa23, Defa24, Defa25, Defa26, Defa27, Defa28, Defa29, Defa3, Defa30, Defa31, Defa32,
Defa34, Defa35, Defa36, Defa37, Defa38, Defa39, Defa40, Defa41, Defa42, Defa43, Defa5, Defb1, Defb14, Defb18, Defb19, Defb21, Defb25, Defb28, Defb3, Defb30, Defb36, Defb4, Defb42, Defb43, Defb47,
Defb48, Degs1, Dera, Dgat1, Dhx36, Dhx9, Diaph1, Dnajc13, Dnajc3, Dnajc5, Dnase1l1, Dnm1, Dnm2, Dnm3, Dock1, Dock2, Dok3, Dpp7, Dsc1, Dsg1a, Dsn1, Dsp, Dtx4, Dusp3, Dusp4,
Dusp6, Dusp7, Dync1h1, Dync1li1, Dynll1, Dynlt1a, Dynlt1b, Dynlt1c, Dynlt1f, Ear1, Ear10, Ear14, Ear2, Ear6, Ecsit, Eea1, Eef1a1, Eef2, Elane, Elmo1, Elmo2, Enpp4, Ep300, Eppin, Epx,
Erp44, F12, F2, Fabp5, Fadd, Faf2, Fbxw11, Fcer1a, Fcer1g, Fcgr1, Fcgr4, Fcna, Fcnb, Fga, Fgb, Fgg, Fgl2, Fgr, Flg2, Folr2, Fos, Fpr1, Fpr2, Frk, Frmpd3,
Fth1, Ftl2-ps, Fuca1, Fuca2, Fyn, Gaa, Galns, Gca, Gdi2, Ggh, Ghdc, Gla, Glb1, Glipr1, Gm2a, Gmfg, Gns, Golga7, Gpi1, Gpr84, Grap2, Grb2, Grn, Gsdmd, Gsdme,
Gsn, Gstp1, Gusb, Gyg1, Gzmm, H2-M1, H2-M10.1, H2-M10.2, H2-M10.3, H2-M10.4, H2-M10.5, H2-M10.6, H2-M11, H2-M2, H2-M3, H2-M5, H2-M9, H2-Q10, H2-Q7, H2-T22, Hbb-bs, Hbb-bt, Hc, Hck, Hebp2,
Hexb, Hgsnat, Hk3, Hmgb1, Hmox2, Hp, Hpse, Hras, Hrg, Hrnr, Hsp90aa1, Hsp90ab1, Hsp90b1, Hspa1a, Hspa1b, Hspa8, Huwe1, Hvcn1, Icam2, Idh1, Ifi204, Ifi205, Ifi211, Igf2r, Ighe,
Ighg1, Ighg2c, Ighg3, Ighv1-11, Ighv1-12, Ighv1-15, Ighv1-16, Ighv1-18, Ighv1-19, Ighv1-20, Ighv1-22, Ighv1-23, Ighv1-24, Ighv1-26, Ighv1-31, Ighv1-34, Ighv1-36, Ighv1-37, Ighv1-39, Ighv1-4, Ighv1-42, Ighv1-43, Ighv1-47, Ighv1-49, Ighv1-5,
Ighv1-50, Ighv1-52, Ighv1-53, Ighv1-54, Ighv1-55, Ighv1-56, Ighv1-58, Ighv1-59, Ighv1-61, Ighv1-62-2, Ighv1-62-3, Ighv1-63, Ighv1-64, Ighv1-66, Ighv1-67, Ighv1-69, Ighv1-7, Ighv1-71, Ighv1-72, Ighv1-74, Ighv1-75, Ighv1-76, Ighv1-77, Ighv1-78, Ighv1-80,
Ighv1-81, Ighv1-82, Ighv1-84, Ighv1-85, Ighv1-9, Ighv11-1, Ighv11-2, Ighv12-3, Ighv14-1, Ighv14-2, Ighv14-3, Ighv14-4, Ighv15-2, Ighv3-1, Ighv3-3, Ighv3-4, Ighv3-5, Ighv3-6, Ighv3-8, Ighv4-1, Ighv5-12, Ighv5-12-4, Ighv5-16, Ighv5-2, Ighv5-4,
Ighv5-6, Ighv5-9, Ighv5-9-1, Ighv8-11, Ighv8-12, Ighv8-13, Ighv8-2, Ighv8-4, Ighv8-5, Ighv8-6, Ighv8-8, Ighv8-9, Igkv1-131, Igkv1-132, Igkv1-133, Igkv1-135, Igkv1-35, Igkv11-125, Igkv12-98, Igkv13-84, Igkv13-85, Igkv15-103, Igkv17-121, Igkv18-36, Igkv2-109,
Igkv2-137, Igkv20-101-2, Igkv8-21, Iglc1, Iglc2, Igll1, Ikbkb, Ikbke, Ikbkg, Il18, Il1b, Ilf2, Impdh1, Impdh2, Iqgap1, Iqgap2, Irag2, Irak1, Irak2, Irf3, Irf5, Irf7, Ist1, Itch, Itgal,
Itgam, Itgav, Itgax, Itk, Itln1, Jun, Jup, Kcmf1, Kcnab2, Klkb1, Klrc1, Klrc2, Klrc3, Klrd1, Klrk1, Kng2, Kpnb1, Kras, Krt1, Lair1, Lamp1, Lamp2, Lamtor1, Lamtor2, Lamtor3,
Lat, Lat2, Lbp, Lck, Lcn2, Lcp2, Leap2, Lgmn, Lilra5, Limk1, Lpcat1, Lpo, Lrrc14, Lrrc7, Lta4h, Ltf, Ly86, Ly96, Lyn, Lyz2, Magt1, Malt1, Man2b1, Manba, Map2k3,
Map2k4, Map2k6, Map2k7, Map3k14, Map3k7, Map3k8, Mapk1, Mapk10, Mapk11, Mapk12, Mapk13, Mapk14, Mapk3, Mapk7, Mapk8, Mapk9, Mapkapk2, Mapkapk3, Masp1, Masp2, Mavs, Mbl2, Mcemp1, Mefv, Mgam,
Mgst1, Mif, Mlec, Mme, Mmp25, Mmp8, Mmp9, Mndal, Mospd2, Mpo, Mre11a, Ms4a2, Ms4a3, Mvp, Myd88, Myh2, Myh9, Myo10, Myo1c, Myo5a, Myo9b, N4bp1, Naprt, Nbeal2, Ncf1,
Ncf2, Ncf4, Nck1, Nckap1, Nckap1l, Nckipsd, Ncstn, Ndufc2, Neu1, Nf2, Nfam1, Nfasc, Nfatc2, Nfatc3, Nfkb1, Nfkb2, Nfkbia, Nfkbib, Nhlrc3, Nit2, Nkiras1, Nkiras2, Nlrc5, Nlrp1a, Nlrp3,
Nlrp4c, Nlrx1, Nme2, Nod1, Nod2, Nos1, Nos2, Nos3, Npc2, Olfm4, Olr1, Optn, Orm1, Orm2, Orm3, Ormdl3, Oscar, Ostf1, P2rx1, P2rx7, Pa2g4, Padi2, Pafah1b2, Pak1, Pak2,
Pak3, Panx1, Pdap1, Pdpk1, Pdxk, Pdzd11, Pecam1, Peli1, Peli2, Peli3, Pfkl, Pgam1, Pglyrp1, Pglyrp2, Pglyrp3, Pglyrp4, Pgm1, Pgm2, Pgrmc1, Pigr, Pik3c3, Pik3ca, Pik3cb, Pik3r1, Pik3r2,
Pik3r4, Pin1, Pkm, Pkp1, Pla2g2a, Pla2g6, Plac8, Plau, Plaur, Plcg1, Plcg2, Pld2, Pld3, Pld4, Plekho2, Plpp4, Plpp5, Pnp, Pnp2, Ppbp, Ppia, Ppie, Ppp2ca, Ppp2cb, Ppp2r1a,
Ppp2r1b, Ppp2r5d, Ppp3ca, Ppp3cb, Ppp3r1, Prcp, Prdx4, Prdx6, Prg2, Prg3, Prkaca, Prkacb, Prkcd, Prkce, Prkcq, Prss1, Prss1l, Prss2, Prss3, Prss3l, Prtn3, Psap, Psen1, Psg18, Psg22,
Psg29, Psma1, Psma2, Psma3, Psma4, Psma5, Psma6, Psma7, Psmb1, Psmb2, Psmb3, Psmb4, Psmb5, Psmb6, Psmb7, Psmc1, Psmc2, Psmc3, Psmc4, Psmc5, Psmc6, Psmd1, Psmd11, Psmd12, Psmd13,
Psmd14, Psmd2, Psmd3, Psmd6, Psmd7, Psmd8, Pstpip1, Ptafr, Ptges2, Ptk2, Ptpn11, Ptpn4, Ptpn6, Ptprb, Ptprc, Ptprj, Ptprn2, Ptx3, Pycard, Pygb, Pygl, Qpct, Qsox1, Rab10, Rab14,
Rab18, Rab24, Rab27a, Rab31, Rab37, Rab3a, Rab3d, Rab44, Rab4b, Rab5b, Rab5c, Rab6a, Rab7, Rab9b, Rac1, Rac2, Raf1, Rap1a, Rap1b, Rap2b, Rap2c, Rbsn, Reg3a, Reg3b, Reg3d,
Reg3g, Rela, Relb, Retn, Rhoa, Rhof, Rhog, Rigi, Ripk1, Ripk2, Ripk3, Rnase2a, Rnase2b, Rnase6, Rnaset2a, Rnaset2b, Rock1, Rps27a, Rps6ka1, Rps6ka2, Rps6ka3, Rps6ka5, S100a1, S100a11, S100a8,
S100a9, S100b, Sarm1, Scamp1, Sdcbp, Sell, Serpina1c, Serpina3n, Serpinb10, Serpinb12, Serpinb1a, Serpinb3a, Serpinb3b, Serpinb3c, Serpinb3d, Serpinb6a, Serping1, Sftpa1, Sftpd, Sh3glb2, Shc1, Siglec15, Siglece, Siglecf, Siglecg,
Sirpa, Skp1, Slc11a1, Slc15a4, Slc27a2, Slc2a3, Slc2a5, Slc44a2, Slco4c1, Slpi, Snap23, Snap25, Snap29, Sos1, Sptan1, Src, Srp14, Stat6, Stbd1, Sting1, Stk10, Stk11ip, Stom, Sugt1, Surf4,
Svip, Svs3b, Syk, Syngr1, Tab1, Tab2, Tab3, Tank, Tarm1, Tasl, Tax1bp1, Tbc1d10c, Tbk1, Tcirg1, Ticam1, Ticam2, Tifa, Timp2, Tirap, Tlr1, Tlr2, Tlr4, Tlr6, Tlr7, Tlr8,
Tlr9, Tmbim1, Tmc6, Tmem179b, Tmem30a, Tmem63a, Tnfaip3, Tnfaip6, Tnfrsf1b, Tnip2, Tollip, Tom1, Tomm70a, Traf2, Traf3, Traf6, Trappc1, Trem1, Trem2, Trim21, Trim32, Trim56, Trpm2, Try10, Try4,
Try5, Tspan14, Ttr, Tubb4b, Tubb5, Txk, Txn1, Txndc5, Txnip, Tyrobp, Uba3, Uba52, Uba52rt, Ubb, Ubc, Ube2d1, Ube2d2a, Ube2d3, Ube2m, Ube2n, Ube2v1, Ubr4, Unc13d, Unc93b1, Usp14,
Usp18, Vamp8, Vapa, Vat1, Vav1, Vav2, Vav3, Vcl, Vcp, Vnn1, Vps35l, Vrk3, Vtn, Wasf1, Wasf2, Wasf3, Wipf1, Wipf3, Xrcc5, Xrcc6, Yes1, Ypel5
